Relations of Homo sapiens MAF1 in curated interaction databases, through Pathway Commons

MAF1 interacts with APEX1 (BioGRID) [PMID 28986522]; ARMCX3 (IntAct/BioGRID) [PMID 19060904, 26186194, 28514442, 33961781]; BANP (BioGRID) [PMID 33961781]; CCND3 (IntAct/BioGRID/HPRD) [PMID 16189514]; CDKN2A (IntAct/BioGRID) [PMID 27229929]; CSNK1D (IntAct/BioGRID) [PMID 26186194, 28514442, 33961781]; CSNK2A1 (IntAct/DIP/BioGRID) [PMID 21383183, 35271311]; CSNK2A2 (BioGRID) [PMID 21383183, 35271311]; DDIAS (BioGRID) [PMID 28079882]; FSBP (BioGRID) [PMID 28514442]; HTT (IntAct) [PMID 32814053]; LAMTOR5 (IntAct/BioGRID/HPRD) [PMID 16169070]; MTOR (IntAct/DIP/BioGRID) [PMID 20543138]; NUDT3 (IntAct/BioGRID) [PMID 21900206]; PCNA (IntAct) [PMID 26030842]; POLR1C (BioGRID) [PMID 35271311]; POLR1D (BioGRID) [PMID 35271311]; POLR2E (BioGRID) [PMID 35271311]; POLR2F (BioGRID) [PMID 35271311]; POLR2H (BioGRID) [PMID 35271311]; POLR2K (BioGRID) [PMID 35271311]; POLR3A (IntAct/BioGRID) [PMID 26186194, 28514442, 33961781]; POLR3B (BioGRID) [PMID 26186194, 35271311]; POLR3C (BioGRID) [PMID 33961781]; POLR3D (BioGRID) [PMID 33961781].
MAF1 interacts with POLR3E (BioGRID) [PMID 33961781, 35271311]; POLR3F (IntAct/BioGRID) [PMID 26186194, 28514442, 33961781, 35271311]; POLR3G (BioGRID) [PMID 33961781]; RAD50 (IntAct/BioGRID) [PMID 26186194, 28514442]; RAD54B (IntAct/BioGRID) [PMID 28514442]; RPL30 (BioGRID) [PMID 35831314]; SUMO2 (IntAct/BioGRID/HPRD) [PMID 16169070]; TSR3 (IntAct/BioGRID) [PMID 26186194, 28514442, 33961781]; VCPIP1 (IntAct/BioGRID) [PMID 26186194, 28514442, 33961781]; WFS1 (IntAct) [PMID 32814053].